Organism: Mus musculus
Source: miEAA, NPInter mature

microRNAs (7):
mmu-miR-140-3p mmu-miR-329-3p mmu-miR-342-3p mmu-miR-362-3p mmu-miR-669h-3p mmu-miR-669k-3p mmu-miR-694

microRNA set: Arrdc4
